tRNA (guanine(27)-N2)-dimethyltransferase activity
Gallus gallus, Gene Ontology annotations

Catalysis of the reaction: guanosine(27) in tRNA + 2 S-adenosyl-L-methionine = 2 H+ + N(2)-dimethylguanosine(27) in tRNA + 2 S-adenosyl-L-homocysteine.

Identifier: GO:0160248
Parent terms: is a N-methyltransferase activity; is a tRNA (guanine) methyltransferase activity
Aspect: molecular function
Evidence codes: IEA electronic annotation

Genes annotated directly (1):
- TRMT1L (tRNA methyltransferase 1 like): enables, IEA
